# monoatomic ion channel activity

Organism: Homo sapiens
Source: Harmonizome dataset GO Molecular Function Annotations 2025
Set type: molecular function
Association: gene-molecular function associations from curated gene annotations
Measurement: association by literature curation

Genes (69):
- ANO6 (anoctamin 6)
- ANXA6 (annexin A6)
- AQP6 (aquaporin 6)
- CACNA1H (calcium voltage-gated channel subunit alpha1 H)
- CALHM1 (calcium homeostasis modulator 1)
- CALHM2 (calcium homeostasis modulator family member 2)
- CALHM3 (calcium homeostasis modulator 3)
- CALHM4 (calcium homeostasis modulator family member 4)
- CALHM5 (calcium homeostasis modulator family member 5)
- CALHM6 (calcium homeostasis modulator family member 6)
- CCT8L2 (chaperonin containing TCP1 subunit 8 like 2)
- CHRFAM7A (CHRNA7 (exons 5-10) and FAM7A (exons A-E) fusion)
- CHRNA3 (cholinergic receptor nicotinic alpha 3 subunit)
- CHRNA4 (cholinergic receptor nicotinic alpha 4 subunit)
- CHRNA5 (cholinergic receptor nicotinic alpha 5 subunit)
- CHRNB1 (cholinergic receptor nicotinic beta 1 subunit)
- CHRNB2 (cholinergic receptor nicotinic beta 2 subunit)
- CHRNB4 (cholinergic receptor nicotinic beta 4 subunit)
- CNGA3 (cyclic nucleotide gated channel subunit alpha 3)
- CNGB1 (cyclic nucleotide gated channel subunit beta 1)
- DCD (dermcidin)
- GABRB1 (gamma-aminobutyric acid type A receptor subunit beta1)
- GPRIN1 (G protein regulated inducer of neurite outgrowth 1)
- GRIN3B (glutamate ionotropic receptor NMDA type subunit 3B)
- KCNA3 (potassium voltage-gated channel subfamily A member 3)
- KCNK15 (potassium two pore domain channel subfamily K member 15)
- KCNK3 (potassium two pore domain channel subfamily K member 3)
- LRRC8A (leucine rich repeat containing 8 VRAC subunit A)
- MCOLN1 (mucolipin TRP cation channel 1)
- MCOLN3 (mucolipin TRP cation channel 3)
- MCUB (mitochondrial calcium uniporter dominant negative subunit beta)
- NALCN (sodium leak channel, non-selective)
- P2RX1 (purinergic receptor P2X 1)
- P2RX2 (purinergic receptor P2X 2)
- P2RX5 (purinergic receptor P2X 5)
- PANX1 (pannexin 1)
- PIEZO1 (piezo type mechanosensitive ion channel component 1 (Er blood group))
- PIEZO2 (piezo type mechanosensitive ion channel component 2)
- PKD1 (polycystin 1, transient receptor potential channel interacting)
- PKD1L3 (polycystin 1 like 3, transient receptor potential channel interacting)
- PKD2L1 (polycystin 2 like 1, transient receptor potential cation channel)
- PRKD2 (protein kinase D2)
- SCNN1G (sodium channel epithelial 1 subunit gamma)
- SLC6A4 (solute carrier family 6 member 4)
- TMC1 (transmembrane channel like 1)
- TMC2 (transmembrane channel like 2)
- TMC3 (transmembrane channel like 3)
- TMC4 (transmembrane channel like 4)
- TMC5 (transmembrane channel like 5)
- TMC6 (transmembrane channel like 6)
- TMC7 (transmembrane channel like 7)
- TMC8 (transmembrane channel like 8)
- TMEM120A (transmembrane protein 120A)
- TMEM120B (transmembrane protein 120B)
- TMEM63A (transmembrane protein 63A)
- TMEM63B (transmembrane protein 63B)
- TRPC1 (transient receptor potential cation channel subfamily C member 1)
- TRPC6 (transient receptor potential cation channel subfamily C member 6)
- TRPM2 (transient receptor potential cation channel subfamily M member 2)
- TRPM3 (transient receptor potential cation channel subfamily M member 3)
- TRPM5 (transient receptor potential cation channel subfamily M member 5)
- TRPM6 (transient receptor potential cation channel subfamily M member 6)
- TRPV2 (transient receptor potential cation channel subfamily V member 2)
- TRPV4 (transient receptor potential cation channel subfamily V member 4)
- UNC80 (unc-80 subunit of NALCN channel complex)
- VDAC1 (voltage dependent anion channel 1)
- VDAC2 (voltage dependent anion channel 2)
- VDAC3 (voltage dependent anion channel 3)
- ZACN (zinc activated ion channel)

Link: http://amigo.geneontology.org/amigo/term/GO:0005216
